# dipyridamole pharmacodyamics pathway

Organism: Homo sapiens
Source: Rat Genome Database Pathway Ontology annotations
Evidence codes: EXP inferred from experiment

The pathway of dipyridamole-target nteraction and of the biochemical or physiological responses to drug. Dipyridamole inhibits he formation of blood clots via inhibition of platelet aggregation. Genetic variations can cause differences in the response of the organism to the drug.

Genes annotated directly (1):
- PDE4D (phosphodiesterase 4D): EXP from SMPDB

Identifier: PW:0002071
Parent terms: is a dipyridamole drug pathway
